Organism: Homo sapiens
Source: Harmonizome dataset HPA Cell Line Gene Expression Profiles
Set type: cell line
Association: gene-cell line associations by differential expression of gene across cell lines
Measurement: gene expression by RNA-seq

High expression (1661):
RPS6KB1, FIS1, PSMD6, USP32, BCAS2, BCAS3, TUBD1, APPBP2, HIPK1, PFDN4, FAM120AOS, SIKE1, NUP210L, AKT1, PRMT6, HEATR6, CSDE1, TMEM18, THOC7, RMND5B, TRIM37, TRIM33, CLTB, SF3B4, DCLRE1B,
MEA1, GFUS, TATDN1, PUF60, GNB2, SEC16A, RBM8A, H2AC20, THADA, RPL8, PSMD4, PPM1D, NBEAL1, RAD51C, RPA3, FOXP3, POLR2J, ZNF839, GSTZ1, MRPL9, PFDN5, PISD, ELOB, PPP4C, ZFYVE21,
HNRNPAB, TRIR, AP4B1, CCDC22, TTLL5, SURF2, NR2C2AP, ENY2, TARBP2, COG7, TRMT112, TYW2, EDF1, ZFPL1, USP6, PDAP1, BRIP1, MREG, PPP1CA, SMARCD2, PSMC1, VTI1B, NAA60, BNIP1, NDUFB1,
ADCY5, ATP5MF, RNASEH2A, MEPCE, PIEZO1, SLC61A1, DRC4, TEDC1, AP1S1, NRAS, MYG1, ATR, SMIM5, TAF6, BOLA1, CINP, UQCC3, ZNF394, NPEPL1, CHMP1A, EIF2B2, TRMO, METTL2A, SF3B3, H3-3B,
SLC7A5, FLYWCH2, SLC27A3, SCRIB, RARA, NDUFA6, MRPS21, NHP2, ATXN1L, NCOA3, TXNRD3, IDNK, MYBL2, ATP5MJ, LCMT1, LY6E, ATG101, TTLL9, ZNF687, NDUFB2, LYSET, CHCHD5, DDX41, POLR2G, IFT46,
CHLSN, UBB, NACC1, DNPEP, TCEAL4, WDR20, GRINA, CD2BP2, PSMB4, ALDOA, GPKOW, POLR2J3, SLC25A5, WWOX, TCF25, CEP15, AACS, CSKMT, DOCK6, RAD23B, NTMT1, RPL35, TSLIG3C, SIVA1, WDR97,
EPB41L5, PTPMT1, ADCK1, PSMB1, PRR14, ZNF213, C11ORF48, HSPB1, SMIM7, NMD3, H4C11, ENO4, MYL12B, EML3, BID, UBBP4, SLC25A43, EIF4G1, BRF1, IPO4, PHKG2, LHPP, STARD10, GET1, TFF1,
PI4KB, NUDT1, TBC1D9B, EGR3, WDR5, COX4I1, ZBTB22, IFT22, SDSL, POP7, GYG1, AHSA1, ZBTB42, METRN, DCXR, RNF139, MPG, KAT5, EOLA1, H2AX, ZER1, SAPCD2, SPICE1, ATPAF2, FBXW9,
TUBB8, RPS2, TMED10, SAMD15, APRT, PRELID1, HSFX1, DOK7, DCPH1, C1orf56, FAM120A, ESR1, ADAM32, OTUB1, GNG13, GNAS, PSMC5, SART1, RNF224, MRPL28, DNLZ, NOP16, DHX38, SPATA2L, HACL2,
LAMTOR4, RNF25, CRELD2, CPSF1, SLC25A1, H4C12, PTRH2, HSBP1, PSMG3, GET3, RABIF, KRABD5, PCBD2, MORC2, CCDC170, MDP1, PPP1R16A, DYNC2I2, ZNF425, PCNX3, MRPS18C, HSD17B10, ODF2, CYSRT1, TRAF7,
PACS1, FBXW4, SNRNP35, WASHC5, SPDEF, HSFX2, PACS2, UFSP1, NBPF11, COX8A, KCTD13, PTPA, RPP21, ARMC10, TRAPPC12, GNPNAT1, ABITRAM, PC, RECQL4, SCYL1, CLTC, BLOC1S1, SLIRP, COMT, MAP3K6,
MRPS2, RPS20, DEF8, PARD6B, UMPS, ZC3H3, NBPF10, AK7, WDR83OS, TUBB4B, UQCC4, RAB40C, CMC2, ARRDC1, TBC1D10B, CIZ1, EEF1D, MC1R, HOOK2, GAN, DDX49, CRTC1, CENPB, ZDHHC12, ATXN7L1,
MAPK3, ZNF335, NMRAL1, EIF3C, SLC25A39, PCBP2, PAGR1, ATP5MG, SWI5, PSMC2, GTF3C1, YIF1A, AP2M1, RFXANK, DPY30, TSR2, HMOX2, YIPF2, MRPL17, AKAP9, TRAPPC2L, RHBDD2, SLC34A3, MAZ, TMEM150C,
HMBS, XBP1, EEFSEC, WBP1, PPP1R13B, TUBG1, RUSC1, CLDN9, NINJ1, HMCN1, LEO1, RPL7A, LIN37, FIBCD1, PODNL1, FBXW5, TBL3, PAK4, BANF1, PSMA5, VMO1, STX16, CPSF4, MOV10, MRPL41,
STUB1, WDR83, GPAA1, GOLGA5, RAB1B, RNASEH2C, EAPP, NELFB, FIBP, RAD9A, AXIN1, CDCA4, SF3B5, DECR2, CCDC57, STRA13, PSMD9, ZMYND19, EFCAB11, BBLN, RSPH1, ECHS1, URB1-DT, FAM185A, TMEM258,
ATP6V0D1, DPCD, RPL36AL, BORCS8, FAM231D, CASKIN2, CALM1, FAHD1, COPS6, LAMTOR5, RPL41, GTF3C5, SWSAP1, ABHD11, ZNF410, MACROD1, NELFCD, ATP6V0E1, MRPL53, GDE1, JPH3, RTF2, C19orf53, RNF208, C1QTNF6,
POLR2I, PLCG1, ZNHIT1, TOB2, ZSWIM1, NUDT16L1, COQ6, ZFP62, UPK2, NTAQ1, FBP1, RPL26L1, RRP36, WDR88, AP1G1, RPUSD1, ZDHHC4, SNRNP25, ZNF574, PPDPF, P2RX2, TELO2, SULF2, TLK2, SPEF1,
ERG28, BRICD5, ZHX1-C8orf76, FAM120A2P, NAXE, ARPC1B, ALAD, SLC52A2, MRPS25, USH1G, BOLA2B, GALK1, ARPC1A, ENSA, PSMC3, NPFF, CYC1, GAS8-AS1, ADCK2, PRG4, PDK3, EIF3CL, ZFTRAF1, G6PD, TMEM109,
PCMT1, PRR19, CORO1B, MTHFD1, SPOUT1, TSR3, ADAT1, POP5, EXOSC4, FASTK, SPRYD3, ROGDI, HSF1, RNF32, GRK6, PKMYT1, NBPF12, DUS1L, DYNLT2B, TACO1, FCSK, ERH, ZNF217, NBPF9, GAPDH,
ANTKMT, SUMO3, UBL3, MAF1, VIPAS39, DOLK, PAPOLA, INAFM1, NDUFB9, TIMM10, EOLA2, TMEM216, PSMD7, VANGL1, ABCA2, ZBTB3, RPS29, TST, COPG1, PGP, SLC39A4, CIB1, RPL32, CARM1, VMP1,
SKA2, RUFY1, UFD1, TACR1, DHRS4, BRK1, ANAPC15, VAPB, S100A13, CDIPT, DPM3, PEX26, ANGEL1, PSMA3, ZNRF1, TRRAP, DCAF4, HIP1R, RNF113A, NUBP1, VPS4A, NRBP1, WDR59, TOR2A, TRAPPC9,
CELSR2, RMND1, ZHX3, ALDH6A1, CLDN3, NDUFA13, MRPL57, ZNF707, NDUFB7, ZFP36L2, NHERF1, RUVBL1, UQCR10, VPS72, MROH1, SLC67A1-AS, PCCB, NEDD8, TEKT5, MRPL11, LAMTOR1, SULT2B1, GABPB1, ZNF653, DHRS7B,
MRPL14, DYNLL1, FBXL6, PMF1, MMAB, BCKDK, DHRS4L2, SLC12A9, ARHGAP39, CDHR2, POGZ, MAN1A2, CSTF1, RHBDL1, ADCK5, C8orf76, BORCS8-MEF2B, EXD3, ISOC1, ZNF710, MNAT1, NSMCE2, PSMD10, RSBN1, UBE2Z,
EXOC3-AS1, GDPD3, DHTKD1, MARK3, TRIM45, CMYA5, THOC3, MAPK1IP1L, SCFD1, ATP5F1D, ALOX15, PYCR3, SYCE1L, SEM1, ASCC2, TMEM250, ALG1L1P, VPS11, PRRT3, RPL35A, COMMD5, IMP4, SERTAD3, VPS45, GPR37L1,
CTDSP1, STX4, ZSWIM3, GCA, MRPS18A, ISCA2, F12, ABAT, TSPAN17, SH3BP5, GTPBP6, INTS5, TIMM9, DBNDD1, MRPS34, GRHL3, AGO2, COA5, ZMYND11, C8orf82, TM7SF2, ARHGDIG, RPEL1, NDUFA10, ARF5,
SPTSSB, EMP2, KLHL36, PYCR1, KRTCAP2, JTB, FASN, TBC1D30, MGMT, RNF31, PSMB7, MTX1, LRRC73, SYNE4, BMP7, NPRL3, SLC25A44, MPV17L2, TRPT1, R3HDM4, TGM1, RACK1, TMEM141, DMAC2L, LY6G6C,
LCA5L, AGAP3, EPS15L1, FLVCR2, SGF29, ZP3, ALKBH6, SFXN1, ABCB8, TRIP6, CDC42BPB, ZMYM5, ATP13A4, BAG3, SSNA1, DNAAF8, LSM4, SPATA17, FOXP4, TNRC18, EMC2, AREG, FAF2, PIERCE1, DNPH1,
GATA3, IFT43, NBPF15, ZNRD2, SLC10A3, NDUFA1, TRAPPC6A, ANXA9, COX6B1, NPIPB4, BCL7C, PHLPP2, RHOT2, AIMP2, DYNLL2, ZC3H14, RNF26, PNMA1, PAF1, GSTO2, RPS15A, NSD1, NWD1, PWWP2B, DCTN5,
MCCC2, SPG7, FAM120B, SNRPD2, SF3B2, APH1A, BLOC1S3, LYPD3, MIR1199, C22orf46P, NUDT8, HMCES, TMCC1, NT5C2, FBXL22, SELENOO, TADA3, EEF1A2, C5AR2, LRFN4, HERC1, PEX7, COQ7, TPRN, ESRP2,
CCNK, ZCWPW1, SCNM1, PCIF1, ZNF572, RPL30, RTL8A, BOLA2, MVD, CDYL2, IQCE, TDRKH, RPS28, WWP2, LRTOMT, ALKBH4, MAPK9, BORCS5, DHCR7, SLC33A2, RHPN1, ELAPOR1, CCNQ, FKBPL, POLR1C,
ATXN7, RABGGTA, AARS1, UCK1, UBE2C, SERTAD1, EEF2KMT, ZFAT, PPP5D1P, TSC2, MIDEAS, PPP6R2, CHD6, TMUB1, NBPF14, RNF114, ATP2C2, CLBA1, MUC5B, ABHD17C, RPS6KB2, SRSF9, GFRA1, PRDM12, OSER1,
SOD1, ANAPC2, EEF2, WWC3, RBM17, RABEP2, RAB7A, C20orf144, RAB22A, AMZ1, MCM7, PSMB5, NANS, NR4A1, CREB3L4, LINC01547, SMKR1, RING1, TOR1A, MRPS11, SMG8, BCAS1, TMEM208, SYT12, TSSC4,
VAV2, TMEM256-PLSCR3, CUX1, CDK10, TMEM231, SLC35D4, NAB2, GPHN, LMAN2, COA8, MTA1, HDHD3, IPPK, MAP6D1, NCAPG2, CARD14, RPS3, AGAP1, DHODH, PNKD, NBPF8, GLG1, RET, DNAL1, HIGD2A,
UBE2A, NUTM2F, OAZ3, RAB25, HECTD1, JAGN1, PREX1, AAAS, SMDT1, USP41P, MCRS1, ATXN3, KARS1, ANAPC11, ATIC, ACAD9, RAB3D, ZNF786, DLST, KMT5B, PIAS3, CRLF1, H3-5, SPIN2B, PCK2,
COQ4, ATP1A1, FAM174B, CDKN3, GABPB2, ZNF623, GON7, RCC1L, ROMO1, ARHGAP1, TRIM41, CHURC1, PPP3CA, GPS1, MRPL52, UNK, CAMK2B, ERCC6-PGBD3, TRAPPC5, IDH3G, NDUFB10, DOP1B, NAPG, TIMM17B, ZNF750,
EPN3, LRRD1, ZNF34, SLC3A2, ATP5F1C, DHPS, RDX, C6orf52, PPP1R37, MORN2, MAFA, RPL13, CEP170B, TBCB, PRKCH, TRIP11, C14orf93, POLR2H, HNRNPH2, SLC27A4, MRGBP, H2AC14, KLHDC4, PQBP1, HAGHL,
NUBP2, AIFM1, FUS, PAXX, ATP6V0A4, PRR15L, MRPL24, WIZ, TUBB3, ADSS1, SNAPIN, TMEM179B, GINS2, TRAP1, MARK2, HID1, ZAR1L, NPIPB8, TONSL, GEMIN7, COPE, SNW1, ADISSP, PPP4R3A, WDR13,
BRMS1, MAPKAP1, BCAR1, ZNF408, RHCG, PPIC, CCDC85C, PRKRIP1, ST20, EEIG1, PAFAH1B3, TSEN54, RASL10A, HRAS, PPP1R35, TMEM185A, RARG, UBXN1, SLC37A1, SERGEF, ELOF1, WDR25, PPP4R1L, PAM16, TFAP2C,
SYNE2, INTS1, CSAD, H2AZ2, BICDL2, BOP1, HGH1, KCNJ11, PLXNB2, RNFT2, NPIPB7, FAM234A, AKAP8, DERL1, SSH3, RABL6, EFCAB10, THEM6, EFCAB6, PKP1, SLC12A5, COX7C, JUNB, SERPINA3, MROH6,
PPP1R14B, DAPK2, POLA2, NDUFS8, SLC35E1, DTNB, MRPL22, ADIPOR2, RANGAP1, SHBG, AK8, SAP130, GFER, TMED9, CRNKL1, ZFAND2A, PRKACA, METTL22, CALHM2, C2orf81, SRP54, ATMIN, CCS, MAGEF1, SETD3,
SMIM14, TMPRSS13, RHBDF1, PRICKLE3, CATSPERG, SH3YL1, ATF7, RPS16, PATZ1, ALG12, CHERP, PRPF19, TMEM205, NOMO3, TOP1MT, MICALL2, GNL3L, ALG13, RAB21, FAM91A1, SYTL2, MRPL38, TOB1, MED6, SHISA9,
THAP4, S100A11, KLC2, SGSM3, NADSYN1, LMF1, MSRB1, ATP6V0C, PCNT, GUCD1, FITM2, TBX2, SRRT, PLA2G12A, H2AZ1, NME1-NME2, HCAR1, TRPS1, ZRANB3, SLC44A2, RABGAP1, ASMTL, SPPL2A, SNF8, PHF2,
RFTN2, SRMS, PRPF3, OGFR, RAB13, COX6A1P2, TECR, DPP3, MON1B, PSMC4, NOXA1, HSP90AB1, CHTF18, YY1, FBRS, VPS37C, PDIA2, MYO5C, FAM47E, MTSS2, METRNL, MAML1, NPIPB11, RNF216, ITPK1,
ZC3H18, CCN5, AP4E1, HOMER2, EEF1AKMT1, JDP2, PACSIN3, CRABP2, MTMR14, ATG2B, C3orf49, SPR, GNAQ, TBCD, PMPCA, PARN, MOAP1, TMEM31, ST6GALNAC2, KATNIP, DOC2A, NPIPB3, ANP32B, VPS28, ZNF768,
SRL, DPM2, UBALD1, LAGE3, RNF115, NDUFC1, INHBB, TJP3, ENDOV, CACNA1H, LMX1B, TMEM223, ABCF2, MTFP1, AP5S1, USP10, CFDP1, ACSL3, HNRNPA3, BRMS1L, SLC35B2, C1ORF134, RAE1, OSR2, RAB11FIP3,
MPND, PSMD12, RBMX2, KRT81, MRPL27, ZNF75D, BCL7B, NDUFA8, CBY1, CLDN7, MB, KMT2A, ETNK2, BORCS7-ASMT, MADCAM1, ADI1, TEAD3, MGRN1, ACKR3, ARFGAP2, RPRD2, GFOD2, SLC4A2, RIMS4, YBX2,
UBE2I, CFAP206, RPL39, TROAP, SPATA2, NEK5, AK1, CEACAM6, LLGL2, COMMD1, COX6A1, HAX1, IFT122, CCDC125, GIPC1, ARFIP2, FKBP8, ENOX2, NDUFA12, EIF4E2, PTGES2, RNF126, SAMD1, PPP2R2D, MTIF3,
PGAP6, CDK2AP2, ZG16B, TMEM64, LRSAM1, TCEAL3, UGT1A10, MED13, MOSPD3, EIF4H, NHERF2, CIMIP5, PHPT1, UPK3BL1, CIAO3, DNAJC30, HCCS, ZDHHC24, ATAD2, TANGO6, GRIN2C, MOGS, LPIN3, IRF3, IQCK,
MKRN2OS, TSKU, SLC35H1, SIGIRR, CDC42BPG, MYL12A, POMT2, PKIB, SPDYE2B, ADGRG6, XRCC3, AGBL2, PAQR4, GREB1, ASPSCR1, ATP5F1E, TTC39A, CNOT4, NPIPB5, EMC8, ABI2, GPR143, HYPK, AIP, ADAMTS13,
CDC50B, ZHX1, MLPH, PPP2R5E, MED11, ISG15, IFT54, KIF22, H2AJ, FBXO36, SDF2L1, UST, TM9SF1, TPD52L1, GOLGA2, EARS2, GRM4, SPDYE2, SLC35G5, SPATA20, TULP1, SURF1, RAP2C, EMC9, IGF1R,
TRUB2, PXMP4, P2RY6, UPK1A, PRLR, KCND3, PSMD8, KREMEN2, KLB, DAD1, ATG4D, SLC39A1, NDUFS3, RNF168, NPM1, MRPL36, TKFC, FAM86B2, FKBP15, PELI3, USF2, GADD45GIP1, KRT86, NECTIN4, HSP90AA1,
P2RY4, H3C10, TOP1, PIGQ, LXN, HCN2, NAA20, NBPF20, LMTK2, HMG20B, RNF181, TMPRSS2, CENPN, TMC4, MUC1, TTF2, SIDT1, CDK5RAP3, NUDT7, SEPHS1, CASKIN1, NUDT17, COPS9, FBXW8, RBX1,
GMPR2, LRRC24, B9D1, SPACDR, RBAK, SHARPIN, CARD19, ARAF, HSCB, AP1M2, ERF, SLC35A1, RPS15, WDR24, RCE1, L2HGDH, PRDX2, DTD1, MARVELD3, FAM222A, SLC66A3, CCDC124, DOLPP1, SCO2, SAYSD1,
ACTR1B, SEMA3E, C9orf152, PAPSS2, CLDN20, MRM2, PLEKHH1, PRRC2B, CLEC16A, MSRB2, N4BP3, NPDC1, ANKRD61, ABCG1, EEF1G, NPIPB9, DNAAF5, TRMT61A, WDR73, COG8, BSG, ECE2, CENPM, BNIPL, PPP1R3F,
POTEF, COX6C, ABCF3, CLPB, SERF2, RPL37A, TMEM11, PPP1R26, NUDT14, METTL6, EPPK1, RND1, SDHAF2, CASTOR1, SEPTIN14, NFS1, RNF32-DT, SLC5A6, CRYL1, FHOD1, DGCR6L, FBH1, ACBD6, ACOX1, ITGB5,
ARMCX6, FKBP4, HMGN1, NOC2L, UQCRQ, CLIC3, TBC1D10A, PDZD11, FANK1, LAD1, STK11, ADPRHL1, DNAL4, ATP5F1EP2, CDK20, TMEM105, POLRMT, TRIM50, DGKZ, ASS1, GLI4, IGFALS, MTCP1, NRARP, STAP2,
TSPYL1, RPS14, CLTRN, MTCH2, LFNG, COX16, KDM6B, ZBTB2, CFAP53, MTA2, SDHAF1, SIL1, TMEM134, CACNB3, TMEM186, ACTB, MIF, TAF7L, CASP16P, PLEKHH3, MRPS12, ZSWIM7, CHRAC1, MAP3K11, BRAT1,
PEMT, ABTB2, SPTLC1, MRPL43, OCLN, SEC13, CDC34, BUD31, OXLD1, XXYLT1, RBM4, INF2, ZC3H7B, ADORA1, SQLE, ZBTB48, XPNPEP3, GSE1, FOXA1, THUMPD3, GRHL1, NCAPH2, PPP2R2C, CCDC120, PLCB3,
PCGF2, CASQ2, FAM199X, TLCD1, PSEN1, RPS18, PROM2, PSMA6, RNF7, ALDH3B2, ZNG1F, RBM10, LINC01545, S100A14, CGRRF1, BLVRB, TMEM270, MPZL3, YJU2, AP2S1, LRP5L, TMEM79, RHOV, EPS8L1, YIPF3,
KRT8, CYBA, AURKA, COPG2, RXRA, MORN1, GTF2H2, PRELID3B, EPHA1, PRPH, GJB7, SMUG1, SH3GLB2, EGR1, DENND2C, FEN1, DCTPP1, ALOXE3, GLRX5, NAGK, CACFD1, BMPR1B, PLXNA3, TIMCC, PRKAR1B,
H2BC13, SMURF1, RUSF1, FAM120C, DRC12, CNOT6, MLYCD, MRPL2, ARHGEF38, CCDC78, TMEM168, TSPAN15, WDR53, IRF2BPL, INTS15, SACK1H, MAP7, OLFM1, MZT2B, GLIS2, EPHB4, PACSIN1, HSPB8, TNIP2, EIF3B,
CRTC2, CDH3, RWDD2B, ADRA2C, PDSS2, H2BC5, ASF1B, TAT, BATF, PGM5, RIBC2, GOLGA1, FAM177A1, CTNND2, PHLDA2, ZDHHC7, PPP1R13L, TASP1, STYX, DORIP1, CDC26, TBX6, TUT1, GRHL2, MOCS2,
BCR, BICDL1, VPS9D1, SETD1B, TBCC, BCL2L15, CNPY3, PI4KA, NPNT, SEC61B, POLR2F, NOB1, TAF3, CHRNG, IDS, NSUN5, NMB, GLTPD2, H2AC18, KRT80, RIDA, POTEI, HDAC10, CREBBP, SPTSSA,
GPX3, SELENOW, EIF1AD, MCTS1, BEX3, ARF3, CDH1, ZNF652, ARMC9, GLTP, MBTPS1, PLA2G10, KRT18, EXD1, FAM234B, PPP1R7, MRPS7, SYTL5, SFTPB, SYAP1, UPK3B, GNAT2, LYPD6B, ENTPD8, EBAG9,
ARFGEF3, ST20-MTHFS, C14orf132, LRRC75A, MORF4L2, NTN5, UNC5A, DUSP23, LINC02875, MRPL16, RAB26, CBS, YWHAB, PFKL, EEIG2, ZFAND2B, TLE1, BCL9L, RINT1, KBTBD4, KICS2, FDXR, CENPBD1P, SIN3B, PSKH1,
KCNK6, TIMM29, GID8, RPS6KL1, FUT8, MRPL58, TSSK3, TRPV1, FAM86B1, RSRC1, CLDN4, CCNB1, WDR54, MAPK15, GARIN5A, ZNF511, EMC3, ZNF467, SAMM50, PPIL2, TTC8, UBA52, ZNF598, ANXA11, ACHE,
CYB561, PLEKHD1, TMPRSS6, AAMP, USP8, MARVELD2, POLR3K, AP4M1, SLC35F6, FAM186A, CLDN6

Low expression (1226):
ADAM19, FAM27C, FAM27B, MTRNR2L2, CTSS, PLCL2, ANTXR2, TUT4, SERINC4, FBXO38, ADGRF3, MMP2, RNF145, CDCP1, POPDC2, ZNF264, TNFSF4, TCEAL8, IGF2BP3, LBH, MEF2C, OSBPL3, SCG5, INHBE, SDHAF3,
ZNF177, PTPRB, PTPRH, LSP1, GNPDA2, TMPRSS5, ELOVL5, GBP1, ZNF71, CCDC82, GNPAT, RP2, RAB3GAP2, TFCP2, SELENOP, THAP2, SDE2, BRWD3, MED1, ADSS2, MINDY2, FNTA, AGPS, MPP1, LRRIQ3,
FIRRM, TMED5, UBLCP1, PELI1, OXSR1, SIGMAR1, SELENOF, TM2D1, RANGRF, NFU1, DESI2, POT1, GORAB, DNAJC7, TMX2, NPRL2, ADD3, SRSF11, ARHGAP23, SPMIP4, ACADM, YTHDC2, PTCD3, SNUPN, DNAJB4,
CRYZL1, ZNF543, APAF1, CLASP2, CEP57, UBR1, ATG4C, TTBK2, TSNAX, MTMR10, USP33, RICTOR, ZKSCAN3, IFT25, LTN1, GATD1, ALG11, MYSM1, ETS1, ZNF224, SLC20A1, MIER1, CNEP1R1, SLC35E2A, GANC,
ANKRD10, ZRANB2, POLR2M, NUP58, CASC3, LINC02693, SNAPC3, CCNT1, ICE2, CEP44, PPTC7, ZNF92, DGLUCY, ETAA1, TAPT1, GNG5, ABCD3, C1RL, PTAR1, PRKD3, SECISBP2L, KANSL3, ZNF580, POLK, PIKFYVE,
CDK12, TSPAN3, N4BP1, ZNF559, ARID4B, PUS3, EXOC8, CACYBP, ZNF300, GPC6, ATP5MGL, LRRC7, FAM27E3, IGFBP7, ZNF22-AS1, NAV3, IFI16, CARD6, OPN1SW, DEPP1, ABI3BP, SH3RF3, TNFSF10, CIMAP1B, CORT,
CCDC62, ADAMTS6, NEXN, CAMK4, LIPE, ZNF577, TLR1, LAMA2, LAMA4, ZNF559-ZNF177, COL3A1, APOBEC3G, ATG9B, PTBP2, AP2A2, EZH1, IPO5, KLHL15, TCF12, BLOC1S6, CYLD, MEF2A, TRNAU1AP, TNFRSF14, ABCB10,
UBA3, POLR1F, BACH1, JRKL, ARL17A, CREB5, TXLNA, PANK2, CCSAP, STARD4, PMS1, CLCN6, HNRNPDL, EFCAB7, LIN9, NUP133, MZT1, SUCO, S100PBP, NUP42, AKIRIN1, NAALAD2, CLN5, DNM1L, FBXO28,
KIFAP3, TTC33, ANKRD13A, TOMM20, PIBF1, MSL1, SP4, SUZ12, RSPRY1, ZNF561, VRK3, LRRC40, TPP2, OSGEPL1, SLC71A1, DCAF4L1, PRRC2C, RBM7, TMT1A, AVIL, STK17A, SBSPON, IFFO1, AP2B1, RRAGC,
CASP3, GLMN, TMEM69, EIF1AX, ZNF225, BTN3A3, FBXO30, DIS3, HS2ST1, RBM26, SACM1L, SH3BP5L, UBE3A, BNIP2, ST3GAL2, PIGF, ATP2B4, BTG3, NIPSNAP2, STARD9, ITGA4, CHST2, CLEC18B, EPB41L3, FAM27E2,
COL17A1, CLDND2, DLL3, GAB3, GNG2, LY75, H3C2, MOXD1, ETV1, HLA-DPA1, SUSD5, CXCL8, ADRB2, ZEB2, VANGL2, SNRPN, LIPG, GSPT2, GAS7, SLC9A9, PLB1, SAMD14, ZNF528, ZNF175, GABRE,
NEK9, FNDC3A, RNF111, CERK, ZNF655, ZNF547, FTL, MCAM, ZNF197, MIEF1, PRCP, FOXJ3, PTGES3L-AARSD1, ME2, FAM219B, ZNF266, ZSCAN30, HYI, USP24, STT3B, USPL1, RPL9, RPAP1, ZNF426, YEATS2,
CBR4, BDH2, ZNF770, ST3GAL3, SLC4A5, FAT2, LMAN1, CYP27B1, PLCXD2, DCAF6, CTR9, TRMT44, STRIP2, RNF19B, SLC35A5, TCEANC2, KLF6, MSS51, KDM3A, CHAMP1, BTN3A1, HAUS3, SOCS5, CTSC, RPAP2,
FBXL5, APOBEC3C, ADPRM, CPD, RAB11FIP2, ZNF699, HSD17B12, MMD, ANO6, TNPO1, EIF1B, CCDC93, SLC30A6, NAE1, RBL2, CEP120, NEMP1, USP48, TRIM22, TSLIG3B, GSTA4, FPGT, GLIPR1, ZSCAN29, BIRC2,
OTUD3, SASS6, SWT1, BTN3A2, PRKACB, DDX52, NSUN6, NKAPD1, MED17, LBR, AASDHPPT, PGBD4, HERPUD2, MAFG, TMEM230, SMC5, WEE1, TMX3, HESX1, BTBD1, CDC42EP3, ZNF830, SIK3, RLF, CYBRD1,
TOP2A, TCN2, ARGLU1, UTP14C, NIPA2, SMARCA1, SMARCAD1, ZNF180, SRFBP1, RCBTB1, TBC1D19, IFI27, ZBTB18, LRIF1, SLMAP, ZNF419, ZC3H12B, CLCN3, SORBS2, PCSK5, FKSG48, HLA-DMB, CASQ1, CATSPERE, MYLK3,
MINDY4, CYP27A1, COL1A2, ANKRD33B, ARHGAP25, ARHGAP24, CABP7, AURKC, OMG, ARMCX2, ZNF732, NOS3, TAFA2, RBP5, DZIP1, FLACC1, DERL3, ATP8B4, GMFG, ZNF518B, SNPH, CCL2, RIPOR2, CASP1, TMTC1,
CELF2, TSPOAP1, ADAMTS1, MAP3K7CL, LAPTM5, ZNF583, SPAG16, SVEP1, LRIT3, MYH15, RUNX3, TOX, SLC22A1, ST7-OT4, ZNF441, RAB38, SLC2A9, VN1R1, C18orf54, MTNAP1, ADPGK, CHD9, RABGGTB, TTC17, RAC2,
FH, SYT11, VPS13C, PPP1R15A, NID2, PPP1R8, BPGM, CCDC77, CMPK1, JMJD1C, ZKSCAN7, LIAS, SYF2, SMNDC1, NDUFA5, TMEM161B, RAD9B, PDE5A, FOXN2, ACSBG1, PACC1, SKIC3, NDUFB8, SRRM1, COPS2,
CNTF, ARL6IP6, SERTAD2, ZNF827, RGS2, PHACTR4, GTF2A2, HDAC9, IPO8, PEX6, SYNRG, PI4K2A, BUB1B, PBRM1, CAPRIN2, CLHC1, UBE2G1, PLEKHM3, HIGD1A, FAM135A, GNE, UHRF2, ATP6V1B2, CEP85, STX12,
DNAJC18, CDC42, SEC31B, AFF1, ZIK1, MAPKBP1, PRDM2, TRIT1, DBT, AIRIM, PIGG, FAM76B, TRMT13, NUF2, PALM2AKAP2, CCDC102B, EPB41, MANEA, MIA3, RPS26, ZNF614, EIF2AK4, SH3GLB1, PDXP, CTDSPL2,
ARPC4-TTLL3, NARS1, NCAPG, KIAA1143, SERPINE3, C9orf72, CAPZA2, ANKLE1, GNG5B, IMPA1, TSPAN11, DCN, CPVL, NRIP3, GABRR2, ZSCAN18, MKRN3, DNAJB13, ALDH1L1, JPH4, NSG1, MMP19, CORIN, FILIP1, ADAMTS12,
DNAH3, ZNF878, ASGR1, LUM, CUBN, RGL3, PDE3A, FLI1, NINJ2, MTTP, NCF2, HES7, ALOX12, XAF1, ZNF491, RENBP, GJA9, ZNF582, NRN1, ZFP28, TNFRSF1B, FYB1, LZTS1, ZFP3, SAMD9L,
ACSL6, BNC2, YPEL4, SULT1B1, YOD1, ARHGEF2, LIN28B, MSANTD4, AS3MT, TRAK1, TTC14, RTCA, GTPBP1, DPYD, KATNBL1, BKGD, ZNHIT6, VEZF1, LYPLA1, ZNF45, MFSD2B, ZNF189, TAF1D, RNF170, ZNF550,
PJVK, NPAT, SEPTIN7, FAM13A, SLC35E2B, GPATCH8, ATF2, DUSP10, BAG2, FBXL13, SRP9, PIP4K2B, CCNT2, SCMH1, LENG8, UQCR11, RASA2, ICAM2, CDK1, PSME3, ZNF445, GABARAPL1, ST3GAL6, ZFAND5, CEP170,
PGM1, PCDHGA1, CEBPZOS, UTP6, RNF38, DDIT3, ZMYM6, THAP1, MIS12, ZNF644, SAMD9, LDHB, KIAA1328, SLBP, CES2, GADD45A, SLC12A4, PIAS1, TEFM, ZNF322, PLCXD1, TP53BP2, GJC1, ELMOD2, GTF2B,
TBCE, CWC25, ANKMY2, CYB5R4, HMMR, GPAT4, PGAP1, WDR48, SERAC1, ACSL4, ZFX, TBX19, TMEM59, CENPL, SNRK, TUBGCP4, IPO7, ARSK, CACNB4, ZNF776, TRIM69, ZNF773, GSDME, ZKSCAN8, CSNK2A1,
CTNNAL1, NDC1, ZNF529, CDC14A, ZFC3H1, HSP90B1, RSRP1, FKBP1C, OSBP, DPY19L1, C4orf33, SLC18A2, VKORC1L1, SPRTN, ACAD8, CCDC88A, CSE1L, BTF3L4, APRG1, C10orf88, CLEC18C, CCDC28B, CFI, FCER1G, COL14A1,
CLUL1, LSAMP, FLRT2, SRSF12, LY96, MAP6, SPATA9, LRRK2, ANKRD20A3P, ANKRD20A4P, NEGR1, UGT8, DNAH12, CALCRL, P2RX7, KRT17, ZNF470, PDGFRA, SERPINC1, PRCD, TFCP2L1, BTBD18, KCNE5, CXCL2, CNN1,
UCN2, ZNF717, ADTRP, XDH, H2AC12, CARD16, ENPP2, LRGUK, ANGPT2, RHBDL2, CPNE5, RAB42, SLFN12, AMY1C, TLR4, IRAG1, IL7R, PROX1, AMY1A, HTRA3, GIPC2, CSNK1A1L, LMBRD2, FABP3, TMEM33,
TTC13, PAK1, IFNAR2, LRRC57, CEP152, P3H1, RASGRP3, CLINT1, CCDC127, IKBKB, THYN1, EPRS1, PUS10, LIX1L, ZNF22, C9orf85, CDK17, FNIP1, LRRC69, SCYL3, NEB, CDKL1, ABHD13, CMTM1, COA6,
LRRFIP2, SOCS7, ZNF211, FEM1C, HP1BP3, BCL10, NICN1, TAS2R14, LARS1, ZSCAN20, CYCS, CAP1, TMEM236, CTBS, SLC35D1, ZNF844, DIAPH3, RWDD3, ZNF181, EAF2, ZNF37A, DEGS1, TMEM62, SNAP23, TADA2A,
TIPRL, CCDC61, JAG1, PUS7L, ZNF527, DNHD1, RHOA, CARINH, ZSCAN12, EXOSC10, A2M, ZFP91, RNF214, CSNK2A3, ZMPSTE24, RGS14, PAQR3, SMYD4, TIMM17A, GPANK1, SGTB, CRYBG3, ZNF805, FOXO4, COG2,
LCTL, FBXO48, WSB1, ZNF678, C15orf62, VAMP4, C1S, PHF20, SFT2D2, GCC2, MED28, ZNF684, TAF1A, GLS, ALPL, NPM2, EVI2B, SYT2, PLAC8L1, ADCY10, INSYN2B, C8orf88, ANKRD20A2P, ANKRD20A1, CCDC181,
CD53, PHETA2, GNA15, ECM2, MLC1, NCAM1, GRIK1, ZC3HAV1L, ANGPTL2, RARRES1, LOXL4, CD226, GRPR, MRC1, MPZ, SLC44A4, STC1, SLC5A11, CHGB, LILRB3, LMO3, IFI44L, TINAGL1, CPNE8, CXXC4,
SLC26A7, ZNF285, PTPRR, KIT, S1PR1, PPP1R16B, RBMS3, RUBCNL, FPGT-TNNI3K, AMY1B, MGAM, GBP4, BAAT, GARRE1, METTL4, SLC35B4, DNAJC10, XRN1, YARS2, INPP1, SNRNP27, CHSY1, MTRF1, PIK3C3, ZBTB37,
RAG1, KCTD9, LPIN1, CNOT9, HMG20A, FAN1, CHRNB1, IFT81, MACF1, CNP, RWDD4, TRAPPC2B, RAPGEF6, SLC36A4, DR1, DCAF16, SSH2, PMAIP1, ZNF182, GID4, ZNF512, VPS37B, ZBTB20, HOOK3, HAUS6,
SAXO2, AGPAT4, HSD11B1L, PELI2, POLR2B, ZNF226, TMEM143, ESCO2, CCNG1, TFB2M, AP3M1, ERGIC2, PRKAA1, TENT4B, TM4SF19, TCF4, BRAF, IER3IP1, NLRC4, PGRMC2, EP300, FRG1, TNKS2, UVSSA, CMTM6,
ARFGEF2, RFC1, CLK1, WASF2, SF3A3, CD274, IFIT3, GNL3, ARL17B, NUSAP1, TIA1, PPP1CC, GPBP1L1, OXTR, REXO2, CENPQ, CISD2, NCR3LG1, HEATR1, BSDC1, LRRC37A, HYCC1, IRF2BP2, BTN2A1, DUT,
BBS7, MITD1, DDX17, ACBD3, CDK11B, EFCAB5, ATAD5, ADAM10, SMCHD1, SLC25A12, CDC23, SNURF, COX20, CNST, ZBTB40, PLEKHO2, SH3PXD2A, GALNT2, PCDHGB7, PAFAH2, ZNF416, ZNF17, MAT2B, KLHL24, FLVCR1,
FXYD5, EXOC5, DNAJC27, LRP2BP, TRAM1, NHEJ1, ALPK2, GOLGA8G, GOLGA8F, ESPNL, ADGRL3, H1-3, MAT1A, ILDR2, RGCC, PCDH18, IL1A, RRH, LYL1, MUC13, ERICH6B, ZNF812P, EDNRB, MCF2, PRRX1,
FITM1, CHRM5, IGSF11, ABCD2, CLEC2B, STK32B, PIEZO2, IGFN1, ST8SIA5, ITIH3, PEG3, LGI4, SHISA7, NCKAP1L, CXCL3, HLA-DPB1, DNALI1, DDO, PCDHB4, HLA-DRA, SLAMF7, SEMA3D, MRAP2, SLC2A5, ALDOB,
SLC17A9, RELN, KDM5D, APBB1IP, GCNT2, CARNMT1, ZNF608, ARV1, ABHD8, MCM8, SIAH1, RBBP4, MAP2K7, NKTR, TCEA1, C1R, EPB42, PCDHGA2, WDR76, SRSF10, PPP2R1B, SATB1, RESF1, EIF4E, CDC50A,
GCFC2, ZNF670, PTPRA, ABHD17B, ZNF281, ITGB3BP, CKAP2L, TMEM218, ZNF548, MORF4L1, CD68, TBC1D20, LRRC37A2, GSTP1, MALT1, NADK2, NUFIP2, IPO13, AKAP17A, KLHL20, KPNA3, AIDA, SUPT7L, FAM3C, SNIP1,
FKRP, ALG14, AQP1, ZNF304, MFAP3, EIF4A2, PEAK1, ERAP2, ZNF555, ARID3B, CDIP1, TAF5L, SLC26A2, NRDC, MEAF6, SLC25A10, MORC3, RIGI, STARD3NL, EXTL2, KRT10-AS1, ROBO4, FKBP14, RTF1, PLCE1,
MCOLN1, ANKRD13C, CC2D1B, DPP8, KLF13, PPP3CB, PGS1, SELPLG, GBP3, USP1, G3BP1, ZYG11B, FASTKD3, GPX1, CDC25A, LUC7L3, ZNF649, FUZ, ZNF532, H3-3A, GABPA, ZFR, ITPRIP, ARL4D, ZNF320,
CSPP1, OBI1, SCAPER, PABIR1, MFN2, PEX19, SPARC, ZNF587, PREPL, ZNF613, MARCHF7, PCSK9, SERPINB2, ZNF418, CD247, MTRNR2L1, PDPN, KCNV2, IL1B, ISLR, NEDD8-MDP1, ZNF626, PHYHIP, TNF, EXTL1,
SYPL2, CSF2RA, MAGEA2B, EBF1, PHOSPHO1, KRT14, SCN3A, NXF3, TEX56P, TXK, CD33, RBP4, ZNF486, RNASE1, PRDM8, JCHAIN, SLC44A5, LRRC66, KCNE4, TNFRSF8, FBLN7, ZNF660, MAGEA2, PRELP, CELF4,
SCN2A, ADAMTS2, ZNF501, PLEK, LILRA6, HLX, FAM27D1, CES1, IL12RB2, ARHGEF33, GPR85, CC2D2B, PROC, AK5, C3AR1, GBP5, ZNF521, PRKCB, CMTM2, IRAG2, MTMR9, GYPC, MPV17L, CCDC152, PGAP4,
BRD10

Gene list: mcf7
A immortal human breast-derived cell line cell that has the characteristics: Human cell line derived from breast adenocarcinoma. TKG0479 (Deposited from Tohoku Univ.). (Cell Line Ontology, CLO_0050868)
